Organism: Homo sapiens
Source: Enrichr library PFOCR Pathways 2023
Set type: genes read from a pathway figure of a published paper
Resource: https://pfocr.wikipathways.org/

Genes (12):
STAT1 MYC ADAM17 STAT6 MYD88 IL6 APC ARG1 MMP9 STAT3 IL16 CYBB

Gene set: PMC7889583 F1
Study: PMC7889583
